clay dawn
Homo sapiens, Enrichr library Enrichr Users Contributed Lists 2020

Set type: gene lists contributed by users
Resource: https://maayanlab.cloud/Enrichr

Genes (493):
CARF FRMD3 NUS1 RDH13 RBM34 TLL1 TSGA10 SPAG1 PGPEP1L NEIL1 ZC3H15 UBL7 MAGI3 TLL2 SAMD13 SMAGP RPS3 GIPR TTYH1 DNAL1 UGT2B10 EFHC1 LLGL2 IFNAR2 DVL1P1
PIR HOMER2 ITGA3 TNFRSF10C PASD1 RSPRY1 SORT1 GOT2 IL17RD CADM1 SGIP1 NTSR1 HS3ST5 ADAD2 RCOR3 LSS PTH2R ACSF3 TTBK2 PARD3 RFX6 SERGEF TMEM63A CFI GPRC5C
FOS HDAC9 SCHIP1 TOP3A STK10 DCAKD TSEN34 COX17 TNFRSF10A SHF LYPLA1 CDK19 DENND1A ITGA7 ACER3 ACADSB EHHADH TNNI3K VGLL4 LRRC36 GABPB2 CHST9 MMAB CPNE4 ATG10
CWC27 WARS2 CREB3L2 UTP18 CTBS SEMA4A COCH CACNB4 UAP1 SH3BP2 MAP7D1 RGS21 DPP7 PHACTR3 KRT6B FAH TXNDC16 TYW1 ASIC2 LPP LTA RALGDS ARPC5L ADAR RECQL
RRM2B TXK WDSUB1 RBBP4 FOXN3 CACNB2 CRKL ATG2B UBE2U PDE9A MMEL1 SPRED3 PPP1R12B FMR1 RFC3 GLT8D1 NECAB2 EDEM2 GNPTAB UGT2A1 RTN3 HSF2 MCU CRIPT TMEM38B
MRAS KRT6C C1QBP PLCXD3 RXFP1 HORMAD1 LSG1 SLC15A2 GSR CUBN RARRES1 MXD1 SPATA17 PSMA3 HIPK4 FUT9 ENTPD1 PDE6C CSNK2B DPPA3 UGT2B28 TAP2 PLEKHA6 PRKCSH SPATS1
SULT1C2 CAPRIN1 ARHGEF37 NTPCR DCBLD2 RRM2 GFRA1 SPOPL DNAJB7 TCTN2 TNFRSF10B PDE4A FPGT-TNNI3K OARD1 CASP7 CDC7 ATP6V1B2 WASL APPL1 TXNDC5 PARPBP GRB10 NODAL METTL2B SLFNL1
PLEKHG1 AGPS KRT6A FYN ADARB1 PPWD1 CMPK1 LAMP3 SLC9A2 DVL1 CCHCR1 GLT1D1 PYROXD1 SLC19A3 ZBTB25 PPIL4 MIMS1 LUC7L2 SERPINH1 PCDH1 ZNF880 CHD9 DSC2 ALOX12B ARNT2
EGFL8 ITGA4 STAMBPL1 HP1BP3 RPGRIP1L PEX1 XRCC5 COL17A1 EPHA6 MTX2 AKR1C3 CLEC1A SLC6A6 DROSHA ASAH1 FXN MARCO PACSIN1 ITPRIPL2 CYP2R1 TSPAN15 PAK4 NUGGC IKBIP JAK2
EQTN MED31 AKR1C1 PDHX JAZF1 SCNN1A PLEKHA5 GRIN3B RBKS TAF1B PLA2R1 NUP107 ME3 MAP3K7CL VPS26A MTUS2 GABRA4 WWP1 SNRPC MORC1 MECP2 NPFFR1 FLT3 UGT2B4 MARK4
TMLHE NOSTRIN NOL4 CALY KIF5C TMPRSS11A ZRSR2 AKR1C4 GXYLT2 MSR1 ABL1 SREK1IP1 ABHD11 BMP7 GEMIN2 MAGI1 TAGLN3 MRPS5 SRP9 ENTHD1 AKR1C2 VAX2 DCK UGT2B7 SETDB2
KIRREL2 ATP8A1 COMMD10 MED19 GLG1 CALCOCO2 THOC6 AP1S3 CALM2 POLI XBP1 RSF1 IL1RAP CPA4 IP6K1 MIER1 WDR36 GFRAL ATP10B MICU2 RNGTT PLA2G4A ANKMY1 XRN2 CHAC1
ZNF791 FCF1 CDCA8 KIF14 STRA8 FAT4 BMP5 MRPL48 COPS2 MED21 PRSS37 USP40 PRDM10 G3BP1 SLC35G2 TRIM6 ODF2 AKR1B1 L3MBTL4 CYTH3 TBC1D12 DDX39B ATF1 MYH15 PRKAB1
PRMT3 GRHL3 LLPH TNFRSF10D KCTD15 RCOR1 SPIDR PLEK2 TULP4 RPS12 DAB2 NUDT5 ZNF652 PCDHA10 PRR14 TMEM132D MYCT1 SLU7 ATL2 NCOR2 TYW1B INPP5F TM7SF3 SLC2A14 WIPF1
OR10A6 POLM CDR2L PLA2G4C SLC2A3 ZFP36L1 CEP128 GLP2R PCDHGA8 TRAPPC13 CDC6 CDS1 OLA1 NUDT13 FRG1 PSMB6 STON1 PGBD1 RANBP10 ZZZ3 PCDHA4 CA5A SOS2 IFNGR2 ADNP2
HNMT NFATC1 DNAJB13 KTN1 CACNG4 CCDC152 WDR46 LYPD6 USP2 FGA ALDH8A1 TMEM87B SPEF2 CENPI GABBR1 SLC11A2 DHRS3 ARID4B SMC3 BDP1 CXADR PRKRA PODXL TPO NSMCE4A
STON1-GTF2A1L TFDP2 UBTD1 SYT9 ONECUT3 HSPA8 ATXN7L1 RDH11 CCDC112 SLC3A2 IDO2 LRRK1 IL31RA DDX25 EHMT1 PDCL2 NR4A2 RIMS2 NIPSNAP3B OSBPL11 HEY1 BCKDHB ATG4B ZRSR2P1 BZW2
WWOX ALG6 UEVLD SDF4 TFG MAK16 ITPR1 COQ3 SEPHS1 RAI14 ZC3H8 PTF1A TUFT1 RRM1 PRR32 AP3B1 SYNGR1 ZNF804B NECAP2 PDHA1 SLC26A11 NKD2 CALCR COMMD2 METTL2A
CWF19L2 TPP2 SPAG4 ATP6V1D UGT2B11 UBE3C ADPRHL1 ARHGEF6 ANKMY2 RAPGEFL1 UBXN2B CCDC169 TFAP2A MAP3K7 CUL5 FGD6 ABCB5 SLC22A2 GALK2 RNASEH2C LY86 PPT1 LIN9 EPHA3 SEC31A
NSUN2 PALB2 TCP11L2 NUCLEOLIN PREPL UGT2B17 PPP4R4 PGBD2 ESRP1 SMC6 RPP30 VPS35 UGT2B15 UBE2F RBFOX1 NIPSNAP3A BCL7B SLC5A4
